# negative regulation of retrograde trans-synaptic signaling by neuropeptide

Organism: Rattus norvegicus
Source: Gene Ontology annotations
Aspect: biological process
Evidence codes: IEA electronic annotation; ISO sequence orthology

Any process that stops, prevents or reduces the frequency, rate or extent of retrograde trans-synaptic signaling by neuropeptide.

Genes annotated directly (1):
- Syt4 (synaptotagmin 4): involved in, IEA; ISO

Identifier: GO:1905433
Synonyms: down regulation of retrograde trans-synaptic signaling by neuropeptide; down-regulation of retrograde trans-synaptic signaling by neuropeptide; downregulation of retrograde trans-synaptic signaling by neuropeptide
Parent terms: is a negative regulation of cell communication; is a negative regulation of signaling; is a regulation of retrograde trans-synaptic signaling by neuropeptide
Regulates: negatively regulates retrograde trans-synaptic signaling by neuropeptide
